Niemann-Pick disease type C1
Mus musculus, Rat Genome Database disease ontology annotations

A Niemann-Pick disease that has material basis in an autosomal recessive mutation of the NPC1 gene on chromosome 18q11.2.

Identifier: DOID:0070113
Synonyms: Neurovisceral Storage Disease with Vertical Supranuclear Ophthalmoplegia; Niemann Pick Disease, Chronic Neuronopathic Form; Niemann Pick disease, Subacute Juvenile Form; Niemann-Pick disease type C1, adult form; Niemann-Pick disease type C1, juvenile form; Niemann-Pick disease with cholesterol esterification block
Parent terms: is a Niemann-Pick disease
Evidence codes: IAGP association of genotype and phenotype; IDA direct assay; IMP mutant phenotype; ISO sequence orthology

Genes annotated directly (9):
- Npc1 (NPC intracellular cholesterol transporter 1): IAGP from MouseDO; ISO from OMIM; ISO from ClinVar PMID:10419504; 2 more
- Col5a2 (collagen, type V, alpha 2): ISO from ClinVar PMID:25326637
- Lipa (lipase A, lysosomal acid type): ISO from CTD PMID:20557099
- Npc2 (NPC intracellular cholesterol transporter 2): ISO from ClinVar PMID:15465422
- Jak2 (Janus kinase 2): treatment, IDA PMID:21176403
- Abcb7 (ATP-binding cassette, sub-family B member 7): ISO from ClinVar PMID:10196363
- Abl1 (Abl proto-oncogene 1, non-receptor tyrosine kinase): treatment, IMP PMID:18591368
- Stat3 (signal transducer and activator of transcription 3): treatment, IDA PMID:21176403
- Smpd1 (sphingomyelin phosphodiesterase 1, acid lysosomal): ISO from ClinVar PMID:12369017
